Organism: Drosophila melanogaster
Source: Alliance of Genome Resources curated wild-type expression

Genes expressed here (7):
- vn (vein): (embryonic stage 11, RNA in situ) PMID:8824589; (embryonic stage 15, RNA in situ) PMID:8824589; 6 more
- Sans (Scaffold protein containing ankyrin repeats and SAM domain): (embryonic stage, RNA in situ) PMID:19270738
- Eh (Eclosion hormone): (larval stage, in situ reporter) PMID:32408174
- Dll (Distal-less): (embryonic stage 16, immunohistochemistry) PMID:26472170; (embryonic stage 14, immunohistochemistry) PMID:26472170; 6 more
- bbg (big bang): (embryonic stage 16, immunohistochemistry) PMID:16423565; (embryonic stage 17, immunohistochemistry) PMID:16423565; 2 more
- y (yellow): (embryonic stage 16, immunohistochemistry) PMID:1465112
- Mab66B2: (embryonic stage 15, immunohistochemistry) PMID:1431850; (embryonic stage 16, immunohistochemistry) PMID:1431850

Structure: Keilin organ
A sensillum of the ventral sensory cluster group of the embryonic/larval thorax whose external sensory structure consists of a cluster of three hairs. It is innervated by 5 dendrites.
Identifier: FBbt:00005198
Synonyms: Keilin's organ; KO
Parent terms: is a eo-type sensillum; is a embryonic/larval thoracic sensillum; is a ectodermal derivative; part of larval thoracic ventral sensory cluster
